Organism: Homo sapiens
Source: Harmonizome dataset HMDB Metabolites of Enzymes
Set type: metabolite
Association: protein-metabolite associations by manual literature curation
Measurement: association by literature curation

Genes (34):
- APOA1 (apolipoprotein A1)
- APOA4 (apolipoprotein A4)
- APOA5 (apolipoprotein A5)
- APOB (apolipoprotein B)
- APOC3 (apolipoprotein C3)
- APOE (apolipoprotein E)
- CD36 (CD36 molecule (CD36 blood group))
- CEL (carboxyl ester lipase)
- CES1 (carboxylesterase 1)
- CETP (cholesteryl ester transfer protein)
- CPT1A (carnitine palmitoyltransferase 1A)
- CPT1B (carnitine palmitoyltransferase 1B)
- CPT2 (carnitine palmitoyltransferase 2)
- DGAT1 (diacylglycerol O-acyltransferase 1)
- DGAT2 (diacylglycerol O-acyltransferase 2)
- LIPA (lipase A, lysosomal acid type)
- LIPC (lipase C, hepatic type)
- LIPE (lipase E, hormone sensitive type)
- LIPF (lipase F, gastric type)
- LIPG (lipase G, endothelial type)
- LPL (lipoprotein lipase)
- MGLL (monoglyceride lipase)
- MOGAT1 (monoacylglycerol O-acyltransferase 1)
- MOGAT2 (monoacylglycerol O-acyltransferase 2)
- MOGAT3 (monoacylglycerol O-acyltransferase 3)
- MTTP (microsomal triglyceride transfer protein)
- P4HB (prolyl 4-hydroxylase subunit beta)
- PLB1 (phospholipase B1)
- PNLIP (pancreatic lipase)
- PNLIPRP1 (pancreatic lipase related protein 1)
- PNLIPRP2 (pancreatic lipase related protein 2 (gene/pseudogene))
- PNPLA3 (patatin like domain 3, 1-acylglycerol-3-phosphate O-acyltransferase)
- PNPLA4 (patatin like domain 4, phospholipase and triacylglycerol lipase)
- SLC27A1 (solute carrier family 27 member 1)

Gene set: TG(18:1(11Z)/22:1(13Z)/22:4(7Z,10Z,13Z,16Z))
Link: http://www.hmdb.ca/metabolites/HMDB49357
